increased SUMO chain length
Schizosaccharomyces pombe, PomBase single-locus phenotype annotations

A cell phenotype observed in the vegetative growth phase of the life cycle in which the cell contains sumoylated proteins that have longer poly-SUMO chains than normal.

Identifier: FYPO:0005620
Synonyms: increased SUMO chain length during vegetative growth; increased sumoylated protein SUMO chain length
Parent terms: is a abnormal vegetative cell phenotype

Genes whose perturbation gives this phenotype (4):
- pab1 (serine/threonine protein phosphatase PP2A regulatory subunit B-55 Pab1): pab1-1 (amino_acid_insertion, Not assayed or wild type, Western blot assay) PMID:27398807
- rpn12 (proteasome regulatory particle lid subunit RPN12): mts3-1 (unknown, Not assayed or wild type, Western blot assay) PMID:22730331
- slx8 (SUMO-targeted ubiquitin-protein ligase E3 Slx8): slx8-29 (unknown, Not assayed or wild type, Western blot assay) PMID:27398807; slx8-29 (unknown, Not assayed or wild type, Western blot assay) PMID:22730331
- ufd1 (Hrd1 ubiquitin ligase complex subunit Ufd1): ufd1-1 (amino_acid_mutation, Not assayed or wild type, Western blot assay) PMID:22730331
